Organism: Homo sapiens
Source: Probes & Drugs

Targets (10):
- LEF: biochemical pActivity 5.5
- PTPN11 (protein tyrosine phosphatase non-receptor type 11): biochemical pActivity 4.7
- GAA (alpha glucosidase): biochemical pActivity 5.25
- MAPK1 (mitogen-activated protein kinase 1): biochemical pActivity 4.7
- MAPT (microtubule associated protein tau): biochemical pActivity 5.8
- TSHR (thyroid stimulating hormone receptor): biochemical pActivity 5.4
- FFP: biochemical pActivity 4.65
- ALDH1A1 (aldehyde dehydrogenase 1 family member A1): biochemical pActivity 4.55
- HPGD (15-hydroxyprostaglandin dehydrogenase): biochemical pActivity 4.45
- AMPC: biochemical pActivity 4.35

Compound: PD230485
